Gene set: 26 Nodes from 205 Hit gens
Species: Homo sapiens
Database: Enrichr library Enrichr Users Contributed Lists 2020
Set type: gene lists contributed by users
Resource: https://maayanlab.cloud/Enrichr

Genes (25):
- CDK5R2 (cyclin dependent kinase 5 regulatory subunit 2)
- EFNB1 (ephrin B1)
- PSMD13 (proteasome 26S subunit, non-ATPase 13)
- DOK1 (docking protein 1)
- CDK4 (cyclin dependent kinase 4)
- HSP90AA1 (heat shock protein 90 alpha family class A member 1)
- LCK (LCK proto-oncogene, Src family tyrosine kinase)
- EREG (epiregulin)
- CDC37 (cell division cycle 37, HSP90 cochaperone)
- TOMM20 (translocase of outer mitochondrial membrane 20)
- CDKN1A (cyclin dependent kinase inhibitor 1A)
- BRAP (BRCA1 associated protein)
- IL2RG (interleukin 2 receptor subunit gamma)
- PERP (p53 apoptosis effector related to PMP22)
- GP1BB (glycoprotein Ib platelet subunit beta)
- STAT5A (signal transducer and activator of transcription 5A)
- SMAD5 (SMAD family member 5)
- PABPC4 (poly(A) binding protein cytoplasmic 4)
- SCD (stearoyl-CoA desaturase)
- HSP90AA4P (heat shock protein 90 alpha family class A member 4, pseudogene)
- SOCS6 (suppressor of cytokine signaling 6)
- SOS2 (SOS Ras/Rho guanine nucleotide exchange factor 2)
- PKMYT1 (protein kinase, membrane associated tyrosine/threonine 1)
- CDH5 (cadherin 5)
- MAPT (microtubule associated protein tau)
